# COPI coating of Golgi vesicle

Organism: Macaca mulatta
Source: Gene Ontology annotations
Aspect: biological process
Evidence codes: IBA biological aspect of ancestor; IEA electronic annotation

The addition of COPI proteins and adaptor proteins to Golgi membranes during the formation of transport vesicles, forming a vesicle coat.

Genes annotated directly (4):
- ARFGAP2 (ADP ribosylation factor GTPase activating protein 2): involved in, IBA; IEA
- GBF1 (golgi brefeldin A resistant guanine nucleotide exchange factor 1): involved in, IEA
- TMED9 (transmembrane p24 trafficking protein 9): involved in, IBA; IEA
- ARFGAP3 (ADP ribosylation factor GTPase activating protein 3): involved in, IBA; IEA

Identifier: GO:0048205
Synonyms: COPI coating of Golgi-derived vesicle
Parent terms: is a Golgi transport vesicle coating; part of COPI-coated vesicle budding
